Mico humeralifer: curated Gene Ontology annotations
Source: UniProt-GOA
Evidence codes: ISS sequence or structural similarity

external side of plasma membrane (cellular component, GO:0009897)
- CCR5 (C-C chemokine receptor type 5): located in, ISS

plasma membrane (cellular component, GO:0005886)
- CCR5: located in, ISS

C-C chemokine receptor activity (molecular function, GO:0016493)
- CCR5: enables, ISS

alpha-(1,2)-fucosyltransferase activity (molecular function, GO:0031127)
- FUT1 (Galactoside alpha-(1,2)-fucosyltransferase 1): enables, ISS

glycoprotein biosynthetic process (biological process, GO:0009101)
- FUT1: involved in, ISS

olfactory bulb development (biological process, GO:0021772)
- FUT1: involved in, ISS

positive regulation of cell-matrix adhesion (biological process, GO:0001954)
- FUT1: involved in, ISS

positive regulation of endothelial cell migration (biological process, GO:0010595)
- FUT1: involved in, ISS

positive regulation of endothelial cell-matrix adhesion (biological process, GO:1904906)
- FUT1: involved in, ISS

positive regulation of sprouting angiogenesis (biological process, GO:1903672)
- FUT1: involved in, ISS
